# Naegeli-Franceschetti-Jadassohn syndrome

Organism: Mus musculus
Source: Alliance of Genome Resources disease annotations
Evidence codes: IEA electronic annotation

A ectodermal dysplasia characterized by reticulate hyperpigmentation that made fade with age, palmoplantar keratoderma, absence of dermatoglyphics, abnormal sweat function and dental anomalies that has material basis in heterozygous mutation in the KRT14 gene on chromosome 17q21.2.

Associated genes (1):
- Krt14 (keratin 14): implicated via orthology, IEA based on KRT14 (Hsa)

Identifier: DOID:0111528
Synonyms: Naegeli syndrome; NFJS; NFJ syndrome
Parent terms: is a autosomal dominant disease; is a hypohidrosis; is a ectodermal dysplasia; is a palmoplantar keratosis
